Organism: Homo sapiens
Source: SMPDB, Enrichment Map gene sets

Genes (5):
AARS2, AGXT, GPT, MPC1, PC

Pathway: Pyruvate Carboxylase Deficiency
Identifier: SMP0000350
